Organism: Homo sapiens
Source: Enrichr library ARCHS4 TFs Coexp
Set type: genes whose expression correlates most with the named gene across public RNA-seq samples
Resource: http://amp.pharm.mssm.edu/archs4

Genes (299):
A1CF, ABCA10, ABCA5, ABCC8, ABCC9, ABLIM2, AC006042.8, AC096949.1, ACAT1, ACVR1C, AEBP2, AGBL1, AKAIN1, ALPK3, AMPD1, ANKRD46, APOBEC2, ARFGEF3, ARHGAP1, ARID2, ASB11, ASB5, ASXL3, ATP1B4, B3GAT3P1,
BMP5, BORCS7, BTBD9, C10orf71, C2CD4A, C2orf15, CA3, CACNA1S, CADPS, CARMIL1, CASQ1, CASR, CBX6, CDC42BPA, CEP126, CEP63, CFC1, CFC1B, CFL2, CH17-472G23.4, CHGB, CIROZ, CMYA5, CNNM1, CNTN4,
CNTN5, COL4A3, COX7A1, CPE, CPEB3, CPEB4, CPNE3, CSNK1A1, CSRP3, CTD-2547L16.3, CTD-3105H18.14, CTD-3105H18.4, CXXC4, CYSTM1, DMD, DNAJC12, DUSP26, EDN3, ELAPOR1, ELL2, ENPP2, ENPP4, ENTPD3, EPM2A, ERLN,
ERO1A, ERO1B, EXOSC6, FAM197Y2, FAM27E3, FAM76A, FAP, FBXO40, FFAR1, FFAR4, FHL1, FKBP9, FNIP1, FXYD2, FYCO1, G6PC2, GAD2, GAS2, GCG, GCH1, GLIS3, GLS, GMCL2, GPR119, GRAMD2B,
HCFC2, HEPACAM2, HMGB1P35, HMGCLL1, HOXA1, IAPP, IGSF22, IL1R1, INO80D, ISL1, KCNA5, KCNJ11, KCNK16, KCNK3, KCNMB2, KLHL31, KLHL40, KLHL41, KPNA6, KRT223P, LCLAT1, LMCD1, LMOD2, LRP11, LRRC2,
LRRC30, LRRC39, MAFA, MCOLN3, MEIS2, MIA2, MIR1915HG, MKX, MLIP, MOB1B, MRLN, MSS51, MYBPC1, MYF6, MYO18B, MYO3A, MYOM1, MYOM3, MYOT, MYOZ1, MYPN, NAA20, NALCN, NAV3, NDUFS1,
NEB, NEUROD1, NKX2-2, NKX6-1, NOL4, NR0B1, NRAP, NT5C1A, NXNL1, OCLN, ONECUT2, OTOGL, PALS2, PAM, PAPSS2, PARM1, PARVB, PAX6, PCBD2, PCMTD1, PCSK1, PCSK2, PDE3B, PDE4DIP, PDK4,
PDLIM3, PDX1, PEMT, PHKG1, PHTF2, PIGP, PITX2, PKIA, PLCB4, PLCXD3, POU2AF2, PPARGC1A, PPP1R1A, PPP1R2P6, PPP1R3A, PPP1R3C, PRKAA2, PRXL2C, PTEN, PTPN20, PTPN3, PTPRN, PTPRN2, PTPRQ, PTS,
PYGM, PYROXD1, QPCT, RAB33B, RAB3B, RAB3C, RAB9B, RALGAPA1, RCAN3, REEP3, REV3L, RFX6, RGS17, RIMBP2, RIN2, RNASEK, RP11-15E18.5, RP11-20I20.1, RP11-359M6.2, RP11-385J1.3, RP11-568K15.1, RP11-69M1.3, RP11-766F14.2, RPL3L, RRAGD,
RSPO4, RWDD2B, RYR1, SAR1B, SCG2, SCG3, SCG5, SCGN, SDHCP4, SEC22B, SEC63, SEC63P1, SEMA5A, SGCD, SGK2, SGPL1, SLC16A9, SLC2A13, SLC30A8, SLC35F4, SLC38A4, SLC7A14, SLC7A2, SLC9B1, SMPX,
SOCS5, SRL, SSR4, SST, SSTR2, STRN3, STXBP4, STXBP6, SUSD4, SYNGR4, SYPL2, TBX15, TENT5A, THAP5, TM4SF4, TMED4, TMEM236, TMEM59, TMEM61, TMOD1, TMX4, TNFRSF11B, TNNC1, TOR1AIP2, TRDN,
TRIM72, TSPAN2, TSPYL1, TSPYL5, TTN, TTR, TVP23B, TXLNB, UBR3, UCN3, USP13, USP2, USP53, UTP23, WASHC4, WSB2, XIRP2, XRRA1, ZBTB20, ZDHHC2, ZFAND4, ZNF284, ZNF587, ZNF705D

Set: SIM1 human tf ARCHS4 coexpression
